Curated gene-disease associations, DisGeNET
Organism: Homo sapiens

Hallucinations, Elementary: HOMER1
Hallucinations, Formed, of People: HOMER1
Hallucinations, Gustatory: HOMER1
Hallucinations, Hypnagogic: HOMER1
Hallucinations, Hypnapompic: HOMER1
Hallucinations, Internal Body Sensation: HOMER1
Hallucinations, Kinesthetic: HOMER1
Hallucinations, Mood Congruent: HOMER1
Hallucinations, Mood Incongruent: HOMER1
Hallucinations, Olfactory: HOMER1
Hallucinations, Organic: HOMER1
Hallucinations, Reflex: HOMER1
Hallucinations, Sensory: HOMER1
Hallucinations, Somatic: HOMER1
Hallucinations, Tactile: HOMER1
Hallucinations, Visual: HOMER1
Hallucinations, Visual, Formed: HOMER1
Hallucinations, Visual, Unformed: HOMER1
Hamartoma: CYP1A1, FLCN
Hamartomatous polyposis: SMAD9
Hand deformities: SMARCD1, PIGB, EIF4A3
Hand foot uterus syndrome: HOXA13
Hangover from alcohol: ALDH2, ADH1B
Harlequin type ichthyosis: ABCA12
Hartnup Disease: SLC6A19
Hashimoto Disease: TG, CTLA4, C1S
Hawkinsinuria: HPD
Hay fever: CST1
Hay-Wells syndrome: TP63
Hb H disease: HBA1, HBA2
Hdl Deficiency, Type 2: ABCA1
Head Banging: CRH, MEF2C, TRH
Hearing Loss, Sudden: MTHFR
Hearing loss begins with loss of high frequencies: ACTG1
Hearing problem: TTPA, NIPBL, SRRM4
Heart Rupture, Post-Infarction: PLAU
Heart Septal Defects: NKX2-5, CITED2, PCSK5
Heart defect (in some patients): ACTG1
Heart defect, tongue hamartoma and polysyndactyly: WDPCP
Heart-hand syndrome, Slovenian type: LMNA
